# GOBP_REGULATION_OF_NEUROTRANSMITTER_RECEPTOR_LOCALIZATION_TO_POSTSYNAPTIC_SPECIALIZATION_MEMBRANE

Organism: Mus musculus
Source: MSigDB 2026.2.Mm, GO biological process

regulation of neurotransmitter receptor localization to postsynaptic specialization membrane

Members (29):
- Iqsec2 (IQ motif and Sec7 domain 2)
- Ogt (O-linked N-acetylglucosamine (GlcNAc) transferase (UDP-N-acetylglucosamine:polypeptide-N-acetylglucosaminyl transferase))
- Kalrn (kalirin, RhoGEF kinase)
- Epb41l3 (erythrocyte membrane protein band 4.1 like 3)
- Neto1 (neuropilin (NRP) and tolloid (TLL)-like 1)
- Nbea (neurobeachin)
- Prkcz (protein kinase C, zeta)
- Traf6 (TNF receptor-associated factor 6)
- Vps26b (VPS26 retromer complex component B)
- Tmem108 (transmembrane protein 108)
- Ghsr (growth hormone secretagogue receptor)
- Gpc4 (glypican 4)
- Rap1a (Rap1a member of RAS oncogene family)
- Hras (Hras proto-oncogene, GTPase)
- Kif2c (kinesin family member 2C)
- Cacna2d2 (calcium channel, voltage-dependent, alpha 2/delta subunit 2)
- Olfm1 (olfactomedin 1)
- Gsk3b (glycogen synthase kinase 3 beta)
- Tnik (TRAF2 and NCK interacting kinase)
- Camk2a (calcium/calmodulin-dependent protein kinase II alpha)
- Magi2 (membrane associated guanylate kinase, WW and PDZ domain containing 2)
- Exoc4 (exocyst complex component 4)
- Rapgef4 (Rap guanine nucleotide exchange factor (GEF) 4)
- Gpc6 (glypican 6)
- Neto2 (neuropilin (NRP) and tolloid (TLL)-like 2)
- Gabarap (gamma-aminobutyric acid receptor associated protein)
- Map2k1 (mitogen-activated protein kinase kinase 1)
- Adam10 (a disintegrin and metallopeptidase domain 10)
- Dag1 (dystroglycan 1)

Exact source: GO:0098696
